Organism: Escherichia coli K-12 MG1655
Source: iModulonDB, dataset precise1k
Method: independent component analysis of an RNA expression compendium
Expression variance explained: 0.21%

Member genes:
- rbsD (b3748): D-ribose pyranase [Carbohydrate transport and metabolism]
- rbsA (b3749): ribose ABC transporter ATP binding subunit [Inorganic ion transport and metabolism]
- rbsC (b3750): ribose ABC transporter membrane subunit [Carbohydrate transport and metabolism]
- rbsB (b3751): ribose ABC transporter periplasmic binding protein [Carbohydrate transport and metabolism]
- rbsK (b3752): ribokinase [Nucleotide transport and metabolism]

iModulon: Ribose iModulon
Regulator: dsrA and Crp and RbsR
Function: Ribose transport and catabolism
Category: Uncharacterized
Overlap with the known regulon: precision 100%, recall 83%
